# spindle elongation

Organism: Mus musculus
Source: Gene Ontology annotations
Aspect: biological process
Evidence codes: IBA biological aspect of ancestor

The cell cycle process in which the distance is lengthened between poles of the spindle.

Genes annotated directly (2):
- Kif11 (kinesin family member 11): involved in, IBA
- Kif4 (kinesin family member 4): involved in, IBA

Further genes annotated to more specific terms (9):
Map10, Birc5, Kif23, Racgap1, Cdca8, Ppp2r1a, Incenp, Prc1, Aurkb

Identifier: GO:0051231
Parent terms: is a microtubule-based process; is a cell cycle process; part of spindle organization; part of nuclear chromosome segregation
Child terms with annotated genes: mitotic spindle elongation (9); meiotic spindle elongation (1)
